Organism: Bos taurus
Source: Gene Ontology annotations
Aspect: cellular component
Evidence codes: IBA biological aspect of ancestor; IEA electronic annotation; ISS sequence or structural similarity

Genes annotated directly (3):
- ASXL1 (ASXL transcriptional regulator 1): part of, IEA
- ASXL2 (ASXL transcriptional regulator 2): part of, IBA
- BAP1 (BRCA1 associated deubiquitinase 1): part of, ISS; IEA

GO term: PR-DUB complex
A multimeric protein complex that removes monoubiquitin from histone H2A. In Drosophila and mammals, the core of the complex is composed of Calypso/BAP1 and Asx/ASXL1, respectively.
Identifier: GO:0035517
Synonyms: Polycomb repressive deubiquitinase complex
Parent terms: is a PcG protein complex
